Gene set: sept15
Species: Danio rerio
Database: FishEnrichr library GO Biological Process 2018
Set type: genes annotated to a Gene Ontology biological process

Genes (53):
agbl5 atr b9d1 b9d2 bbs4 bbs7 bbs9 cenpf cep19 cep41 cetn4 cfap53 cnga2a cpap dld dnaaf1 dnaaf11 dnaaf3 dnaaf4 drc4 dync2li1 dynlt5 dzip1l enpp2 exoc5
fgf4 inpp5b inpp5e intu llgl2 LOC101885127 macir mcrs1 npm3 pcdh15a rsph9 ruvbl2 si:ch211-163l21 si:ch211-71m22 si:dkey-202b22 sirt2 stk36 tmem17 ttc39c ttc4 ttc8 ttll3 ttll6 unc119a1 vangl2
wtip yap1 zgc:162239
